# Parathyroid hyperplasia

Organism: Homo sapiens
Source: DisGeNET, all sources
Class: Disease or Syndrome

Score 0.1 to 0.3 (7):
- MEN1 (menin 1)
- RET (ret proto-oncogene)
- CDKN1A (cyclin dependent kinase inhibitor 1A)
- CDKN1B (cyclin dependent kinase inhibitor 1B)
- CDKN2B (cyclin dependent kinase inhibitor 2B)
- CDKN2C (cyclin dependent kinase inhibitor 2C)
- PTH (parathyroid hormone)

Score below 0.1, mostly text-mined (30):
EGFR TGFA VDR CASR EGF ARR3 CCND1 CEBPB CHGA CXADR DBH LEP PPP2R1B PRKAR1A PTGS2 PTHLH SLC16A1 SPG7 ADAM17 TPO FGF23 TNFSF10 KL NR1I3 TRIM13
MCAT CDC73 MCPH1 NPS CXADRP1

UMLS: C0271844
